Organism: Mus musculus
Source: Gene Ontology annotations
Aspect: biological process
Evidence codes: IMP mutant phenotype

Genes annotated directly (1):
- Kif14 (kinesin family member 14): involved in, IMP PMID:23308235

GO term: cerebellar granular layer structural organization
The process that contributes to the act of creating the structural organization of the cerebellar granule layer. This process pertains to the physical shaping of a rudimentary structure. The granular layer is the innermost layer of the cerebellar cortex. This layer contains densely packed small neurons, mostly granule cells. Some Golgi cells are found at the outer border. Granule neurons send parallel fibers to the upper molecular layer, where they synapse with Purkinje cell dendrites. Mossy fibers from the pontine nuclei in the white matter synapse with granule cell axons, Golgi cell axons and unipolar brush interneuron axons at cerebellar glomeruli in the granule cell layer.
Identifier: GO:0021685
Synonyms: cerebellar granular layer structural organisation
Parent terms: is a anatomical structure arrangement; part of cerebellar granular layer morphogenesis; part of cerebellar cortex structural organization
